mmu-miR-466b-5p
Mus musculus, DIANA-TarBase v9

Targets supported by HITS-CLIP (10):
Arhgef2, Calm1, Ehd2, Ercc6l, Pim1, Rnf44, Sf3b2, Sik2, Vps50, Zfand5
